ZNF518A (zinc finger protein 518A)
Homo sapiens, ChIP-Atlas target genes

Method: ChIP-seq peaks within 5 kb of the transcription start site, averaged over public experiments; at most 1,000 genes are listed

Genes ranked by mean peak score (1000):
UBE2B, CDKL3, RPF1, ZNF227, TMCO1, KLHDC8B, CCDC71, NME7, BLZF1, YKT6, RPS14, XKR6, CCAR2, C8orf58, MRPS23, TPRKB, SPATA2, LRIF1, NDUFB7, MINDY3, IMPACT, RPS6KC1, ALKBH3, C6orf89, PSMD9,
HPD, MTMR9, ING4, KLHL20, MFAP3, FAM114A2, SNIP1, DNALI1, C1orf74, RPS7, SNRPB2, LUC7L2, FMC1-LUC7L2, FMC1, SKIC8, SETDB1, TTC14, TNNT1, THBS4, RPS20, MTX3, SNRPE, PDSS1, CCZ1, TAF1A,
ISY1-RAB43, ISY1, ZNF384, NUDT5, CDC123, COX16, TTC1, PGAP3, ERBB2, GPATCH8, MPZL3, CCZ1B, MRPL33, GOLGA3, THUMPD3, SRFBP1, SLC39A9, ERH, RBSN, DHX8, GFM1, ZNF780B, ZNF302, KIF5C, SEC14L1,
COX7A2, MUL1, MTO1, AURKAIP1, ZBTB6, WDR36, SFSWAP, CLNS1A, DDX18, RARS1, UQCC1, PGGT1B, PEX12, MAP3K13, ZNF221, METTL17, UBL5, SSBP1, VMP1, PTRH2, SUPT16H, RPS26, MTR, COPS7A, ZNF599,
LZTFL1, SMIM26, PNISR, ZNF223, UBE4A, ZNF226, TIPRL, COG3, PSMA6, WDR24, MRPL27, EME1, ZNF334, FCF1, AREL1, SNRNP200, MTERF1, MSANTD4, PARS2, BOD1L1, INTS1, PRPF18, LARP4, FAM186A, NR1H2,
RND1, GOLGB1, RUVBL1, TAF13, MRPS21, MCRS1, SLC22A15, ZNF283, ZNF268, MED21, ALG10B, MAP3K7, METTL3, ARB2A, DNAJC14, HEATR1, TMEM33, SAMD10, PRPF6, NUP155, MANBAL, SEC22B, IFT70A, TMEM161B, MALSU1,
RAG2, IFTAP, EDC3, EXOC1, GOSR2, RPL32, CTR9, ZSCAN5A, TRMT10A, MTTP, PLD3, C19orf47, TMEM209, SSMEM1, AAR2, UTP23, SURF6, LAMTOR3, BCAS2, LTN1, SCRN3, CIRSR, SART1, ACBD3, YIPF4,
CASP8, MRPS10, HIKESHI, ZNF233, STK11IP, UBLCP1, THOC5, UTP3, RAMAC, SRP54, ZSCAN23, TOMM22, ZNF502, MTRF1, ZRANB2, ZNF229, EIF1AD, BANF1, SPATS2L, SLC71A3P, YJU2, MAP4K1, EIF3K, CHFR, RPL37,
MRPL20, ZNF528, SMN2, SMN1, PDE12, TTLL12, ZNF586, MTPN, LUZP6, TRIM15, TRIM10, PCNX3, MAP3K11, KRT10, TBC1D15, HAPLN2, CACYBP, TMED10, ZNF264, ZNF26, PDAP1, BUD31, ALG10, NOL6, SLC25A46,
SLC71A2, ZKSCAN4, TRIM4, ZSCAN25, SYNJ2BP-COX16, SYNJ2BP, DDOST, MTRNR2L1, TFCP2, RPS3A, PPIL2, RWDD1, KRIT1, ANKIB1, SAMM50, MRPL53, PRKAB1, ZC3H10, RPL41, COMMD10, ZNF629, UQCC4, SDR39U1, SMG7, C5orf24,
PFDN5, MYG1, PSMC1, DCP1A, POLR2J3, TTF1, CFAP77, PERM1, RRS1, NUDT12, ADHFE1, H2BC15, H2AC15, TMEM101, FBXO38, SMARCD2, METTL18, FIRRM, PIGC, DHX33, MRPL35, IMMT, ZNF133, TOMM70, LNP1,
PRR3, GNL1, LRRC47, TENT2, ELANE, CFD, TWNK, MRPL43, ZNF688, RPA2, LOC112694756, CSTF2T, KRR1, RIMOC1, WDR83OS, WDR83, MAN2B1, PPIH, ZNF677, VN1R2, RRN3, TMEM222, PRRG2, NOSIP, RMDN2,
FKBP1A, RMND1, GPAA1, EXOSC4, DCPH1, HSPBP1, BRSK1, CD2BP2, YME1L1, COPS4, TIMMDC1, TMEM218, DROSHA, C5orf22, USP16, FRS2, PSMC5, FTSJ3, CWC25, MRPS22, RPL29, MICAL3, RPS19, GPR137, FYRD1,
GTF2H2, PLGRKT, COX7C, THAP1, ZNF3, NKAP, MOCS3, DPM1, HDDC2, CHCHD5, KDM4D, CWC15, ANAPC15, KAT8, LACTB, GABPA, ATP5PF, RPL26L1, ORC4, MBD5, GLYCTK, PPM1B, MAGOH, SNRPD1, ZNF518A,
TRIM35, PTK2B, LLPH, GLIPR1, SELENOK, COA6, EYA3, OCIAD1, DCP1B, WDR70, TRMT10C, VMA12, POLDIP2, ADA, FRA10AC1, ARPP19, CPPED1, LDAH, NUP107, GTF2H2C, CDC16, TSSC4, SZRD1, GTF2H2C_2, PCNP,
CHI3L1, MINPP1, SENP1, PFKM, ZNF529, RPL34, CHCHD2, REXO4, KHDC4, ADAMTS13, STK38L, SEC24C, BBS10, MTFMT, LAS1L, KDM5A, KDM2A, CCDC77, NAA10, ZBTB26, YIPF5, KCTD16, TKTL1, SDC4, NUF2,
GLRX5, ZBTB43, HIF1AN, VTA1, NMBR, POMP, POLL, DPCD, SLIRP, ALKBH1, APPL2, BMS1, ZNF585A, SLC30A6, SLC50A1, DPM3, NIP7, COG8, MIGA1, TTLL1, TACO1, NRBF2, VPS52, VPS26C, RPS18,
B3GALT4, HRH2, RPS16, PYROXD1, TAF3, AQR, PACSIN2, ROMO1, NFS1, DARS2, CENPL, DPP8, ZFX, ZNF416, ZIK1, CRADD, MAG, FES, SETX, ZNF594, GPATCH2L, ACTRT3, SERP1, POC1B-GALNT4, PHAX,
GALNT4, EIF2A, WNT8A, RBBP5, MMUT, CENPQ, LSM5, AVL9, ZNF530, KANSL2, PGBDF, COX10, RBAK-RBAKDN, RBAK, MT1HL1, UBXN8, HSPE1-MOB4, HSPE1, HSPD1, TMEM230, GTF3C3, ZFP37, ITPA, DDRGK1, GTPBP4,
DEFB129, CFAP298-TCP10L, CFAP298, USP19, OLIG3, ATAD1, PHB2, GALNTL5, CCDC174, TMED7-TICAM2, TMED7, RAB11A, ZNF829, ZNF568, ZNF544, ZNHIT2, SPHK2, RPL18, FAU, SACK1E, ZNF880, ZNF596, UBE2M, CHMP2A, LRRC25,
HARS2, HARS1, DDX21, UBE2G2, ZNF408, ARHGAP1, STOML2, DCUN1D5, SCAND1, MAPKAP1, KCTD5, DMAP1, SCYL3, PGAM1, ZNF808, ANKRD2, PSMB7, SLC25A38, GPATCH3, NRDC, CSNK2A1, ERVH48-1, SRSF4, WDR37, RPS21,
SNX19, PRR14, IDH3B, ZC3HC1, ESCO2, CLASRP, FAM32A, PSMD7, ASCC2, EIF3M, TSG101, TMX2, MED19, TNFAIP1, PARPBP, NUP37, IFT20, INPP5B, HIBCH, ZBED8L, ZNF850, ZNF501, SPATA33, DDX42, CCDC47,
B4GALNT2, PRPF3, METTL2B, FANCL, SLC26A2, TMEM234, EIF3I, ZNF35, METTL2A, MRPL16, EIF3D, SNF8, DHPS, SENP7, CREM, BIN3, RACGAP1, KIF20A, BRD8, SCP2, NDUFA2, IK, PIK3C3, TTC23L, ZNF841,
GRPEL2, ZNF284, PPIG, ZCCHC9, KRTAP5-1, STK24, EIF3F, REPIN1, PSMD8, RWDD2B, EIF3H, ERGIC3, TANK, PCBP2, ARL14EP, IQSEC3, ZYG11A, ASXL2, RPL27, MRPS18A, EIF2S1, ATP6V1D, AGGF1, ZNF485, ZNF251,
CUTC, COX15, SASS6, NAXD, EFCAB6, NXT2, MRPL3, ZNF19, SIKE1, MED10, DAGLB, SDHAF3, RAD51AP1, FERRY3, NSUN5, ITGAM, HEMK1, C3orf18, SCN3B, ZNF570, ZNF569, ZNF331, ZNF549, SEMA4B, COMT,
ZNF585B, C9orf85, ABHD17B, RPF2, NDUFAB1, CCNT1, NOLC1, ZNF333, UGGT1, SMG8, TBL3, RNF151, ZNF805, THG1L, MAGED1, ZMPSTE24, ERAP1, TCP1, MRPL18, NCBP2AS2, NCBP2, LCMT2, MAPDA, RBMX2, SMIM12,
SF3B4, SLF1, KIAA0825, RPS5, SRSF5, MED23, TPK1, WDR46, SDHD, PFDN6, ZNF23, SUPT7L, SLC4A1AP, SKIC2, NELFE, BRF2, VPS72, ATG16L1, METTL27, DUS3L, PYCR2, HIGD2B, CHRNB1, BBS4, ATG101,
ANAPC5, ZNF285, DIS3L2, TOP3B, ZNF557, MDM4, KLHL18, KIF9, XRCC4, TMEM167A, MARS1, ARHGAP9, PRKAR1B, ZNF75A, TIGD7, IPO4, STX4, INTS4, MCAT, ECSIT, OLFM2, ZNF740, CSAD, COG2, AGMAT,
FAM149B1, ENAH, ECD, SZT2, MED8, SAR1B, MTMR14, ZNF12, RPS27, RAB13, RNF41, NABP2, LPAR3, SCLY, ATF7-NPFF, ATF7, STAT2, PAK1IP1, C6orf52, APOF, C19orf67, DNTTIP2, PALB2, DCTN5, RFC3,
MRPS33, SETD4, ZNF2, GNA12, TMEM70, ELOC, YAE1, MIXL1, NCKAP1L, EIF2B2, TRAPPC3, MAP7D1, FAM86B1, PSMC2, LRRCC1, DNAJC2, ZNF721, ZKSCAN1, PIGG, ZNF256, WWC1, RTF2, NDUFS3, KBTBD4, KCNB2,
ZNF547, TRAPPC2B, PSMD14, ZSCAN12, ZFP28, CRNKL1, CFAP61, CCDC9, WDR11, ZNF266, EGLN2, EFNA4, TFG, KIAA0319, WDR3, TMEM95, GDAP2, C7orf25, ABHD17A, ZNF343, METTL13, GTF2H3, EIF2B1, SMUG1, RBBP9,
NUDCD3, CNNM4, DRC2, TMA7, NOC3L, CCDC51, AK2, CCDC91, ZNF165, B3GAT3, ZNF875, USF1, DYNLRB2, EFHC1, GTPBP6, TFB2M, CNST, SLC5A10, ERLEC1, ASB3, MLX, DAAM2, COASY, PMPCB, TM9SF4,
TEX14, TAF1C, RAD51C, MCTS1, ADAD2, PDZRN4, VPS25, PPID, GTF2A2, IFT56, TBP, PSMB1, PAXBP1, NMNAT1, LZIC, DNAJB6, PPIP5K2, KAT7, GIN1, HEBP2, HECTD2, NFIX, ENTHD1, ECHDC1, NCLN,
POLR3E, RBM48, PEX1, SMC1B, RIBC2, ZNF572, BLOC1S5, TUT1, ZNF197, RPL36, METTL6, EAF1, SCNM1, LYSMD1, EPN1, SDAD1, PEX3, CLPX, ADAT2, KLHL34, PARL, NGDN, VPS39, MIIP, UMPS,
CD1A, NME1-NME2, NME1, SP7, TOMM40, STX16, SCO1, RLBP1, NTPCR, DPP9, ADPRM, SEC11A, ZNF143, RRP12, OSBPL6, PI4K2A, MTRF1L, MORN4, LSM12, G6PC3, ZNF684, TRUB2, RNF121, MDN1, LOC100133315,
COQ4, ZNF45, STMP1, SIRT6, NDUFB3, HYCC2, ANKRD24, SNRPC, SHLD1, TFIP11, PSMD6, ZNF202, ATP1A2, SGO2, RER1, MORN1, SNRPB, LIPA, AAAS, ZFP91, LPXN, AURKB, PIK3CA, CPEB1, AIFM3,
RPL31, NOL7, NDUFB6, FBXW8, ARHGEF6, ZNF772, NHSL1, NSUN6, DBN1, BUB3, MIS12, DERL2, DBR1, TRAPPC4, RPS25, CSNK1G1, RPE, GGA1, EFCAB14, ENDOV, CCDC38, CCDC27, AMDHD1, WDR48, SCN11A,
GOSR1, ZBTB45, TIMM23, SLC25A39, ZNF419, P4HB, RNF20, TSNAX, SEC23B, GORAB, TOX4, RAB2B, LOC102723623, GOLGA6L1, XPC, LSM3, TSPAN31, AGAP2, DPH2, ATP6V0B, SPATA17, GPATCH2, UQCRQ, NEK9, GDF9,
ZNF622, TBCE, MVB12A, ZNF394, ZKSCAN5, STAM2, DCTN3, CSTF2, CD160, PPP4C, KLHDC10, ARHGEF1, ARF4, UBR1, SF3B6, FAM228B, CSTF3, COQ10A, KMT5A, CUL4B, RNF144B, TOP3A, SMCR8, ARL5B, LDLRAP1,
CYREN, CLTC, PDCD11, ATP5MK, EXO1, SRD5A1, URB1, PUM3, NFKBIL1, ATP6V1G2, ASAH2B, ZNF550, CMPK1, SRP19, SMAP1, TNPO3, TERF2IP, KARS1, ITGB3BP, EFCAB7, ZNF558, PPIL1, SELENOH, MORN2, DHX57
